Disease: molybdenum cofactor deficiency
Species: Danio rerio
Database: Alliance of Genome Resources disease annotations
Description: A metal metabolism disease characterized by encephalopathy that worsens over time resulting from the absence of molybdenum cofactor which leads to accumulation of toxic levels of sulphite and neurological damage.
Identifier: DOID:0111165
Synonyms: combined deficiency of sulfite oxidase, xanthine dehydrogenase and aldehyde oxidase; COMBINED MOLYBDOFLAVOPROTEIN ENZYME DEFICIENCY; MOCOD
Parent terms: is a metal metabolism disorder
Child terms with annotated genes: molybdenum cofactor deficiency type B (1); molybdenum cofactor deficiency type A (1); molybdenum cofactor deficiency type C (2)
Evidence codes: IEA electronic annotation

Associated genes (1):
- mocs3 (molybdenum cofactor synthesis 3): implicated via orthology, IEA based on MOCS3 (Hsa)

Further genes annotated to more specific terms (4):
gphna mocs2 mocs1 gphnb
